GO term: dendrite extension
Species: Xenopus laevis
Database: Gene Ontology annotations
Description: Long distance growth of a single dendrite involved in cellular development.
Identifier: GO:0097484
Parent terms: is a neuron projection extension
Aspect: biological process
Evidence codes: ISS sequence or structural similarity

Genes annotated directly (1):
- llph.S (LLPH S homeolog): acts upstream of or within, ISS
